PITUITARY GLAND DISEASE
Homo sapiens, Enrichr library Jensen DISEASES Curated 2025

Set type: genes associated with a disease
Resource: http://diseases.jensenlab.org/

Genes (13):
HESX1, LHX3, SOX2, PROP1, POU1F1, BTK, PRL, LHX4, OTX2, GH1, GHRHR, PROKR2, GLI2
